Gene list: LIMK2
Species: Homo sapiens
Database: Harmonizome dataset KEA Substrates of Kinases
Description: LIM domain kinase 2. There are approximately 40 known eukaryotic LIM proteins, so named for the LIM domains they contain. LIM domains are highly conserved cysteine-rich structures containing 2 zinc fingers. Although zinc fingers usually function by binding to DNA or RNA, the LIM motif probably mediates protein-protein interactions. LIM kinase-1 and LIM kinase-2 belong to a small subfamily with a unique combination of 2 N-terminal LIM motifs and a C-terminal protein kinase domain. The protein encoded by this gene is phosphorylated and activated by ROCK, a downstream effector of Rho, and the encoded protein, in turn, phosphorylates cofilin, inhibiting its actin-depolymerizing activity. It is thought that this pathway contributes to Rho-induced reorganization of the actin cytoskeleton. At least three transcript variants encoding different isoforms have been found for this gene. [provided by RefSeq, Jul 2008] (NCBI Entrez Gene Database, 3985)
Link: http://www.ncbi.nlm.nih.gov/gene/3985
Set type: kinase
Association: substrate-kinase associations from low-throughput or high-throughput phosphoproteomics data
Measurement: association by data aggregation

Genes (2):
CFL1, DSTN
